GO term: vacuolar proton-transporting V-type ATPase, V0 domain
Species: Candida tropicalis MYA-3404
Database: Gene Ontology annotations
Description: The V0 domain of a proton-transporting V-type ATPase found in the vacuolar membrane.
Identifier: GO:0000220
Synonyms: vacuolar hydrogen ion-transporting ATPase V0 domain
Parent terms: is a proton-transporting V-type ATPase, V0 domain; part of vacuolar proton-transporting V-type ATPase complex
Aspect: cellular component
Evidence codes: IEA electronic annotation

Genes annotated directly (2):
- STV1 (Stv1p): part of, IEA
- VPH1 (H(+)-transporting V0 sector ATPase subunit a): part of, IEA
